DNMT1 (DNA methyltransferase 1)
Homo sapiens, ChEA3 tissue library, upper GI

Content: genes co-expressed with the factor in samples of this tissue

Co-expressed genes (300):
SMIM45, PARP4P2, NOP56P3, ANKRD31, OR8B1P, HMGB1P24, FFAR1, RP11-446P9.1, AC073072.1, MN1, RPL12P1, MCM4, RP11-566K19.8, RPL12P16, SLC6A9, KYAT1, PARP16, PLIN1, FANCA, CWC25, BBS12, NANOGNBP3, TGDS, NCKAP5, HNRNPA3P9,
LY6E, GGH, PTGFRN, NLGN4Y, AC068533.7, HELLS, LEO1, FANCI, HSD17B14, FKBP10, TMA7, ZNF184, RAD54L, RPL12P2, CTD-2515H24.1, NASP, CRCP, MS4A15, TMEM109, PCNA, DDX41, ADSL, PTGES, FOLH1B, SNRPB,
TMEM201, PIGT, RP11-57C13.5, CHAF1A, SUPT16H, NEMP1, HSD17B7, ASF1B, YARS1, WDHD1, DARS2, RALY, XRCC5, ANAPC5, MCM2, BRI3BPP1, PSMB5, ZNF2, RRBP1, PHGDH, TK1, MCM7, POGZ, XRCC6, PPT1,
DUT, C1QTNF6, NOP56P1, NHS, RPA1, NEDD1, SSBP4, POLE, PSMA7, ZNF574, TBK1, PSPHP1, CYP26B1, MYBL2, HMGCLL1, GGCT, RP11-3K24.1, CHML, GAPDH, UTP20, HSPE1P3, PPIAP9, C1QL4, FUS, RPL32P3,
ZBTB39, GINS1, PKN2, PCDHB12, PRCC, MTDH, KLK14, FARS2, AMOT, RP4-738P11.4, RANP1, MTHFD1, HMX1, VAV2, NOL6, HOXD11, HIP1, ABHD17AP4, SF3B3, TIGD3, KRT9, AC004754.3, KIRREL1, XRCC6P2, HOXD13,
RP11-599J14.2, E2F1, KCNH5, NPM3, NEK2P4, KREMEN2, ADRM1, CAPZA1, CYRIB, RPL13AP3, RARRES2, CHCHD2P8, RP11-429P3.2, TLX1, YBX1P2, TBX1, GEMIN8P4, HMGA1P8, RP5-961K14.1, ALPP, TPX2, AP4B1, ZNF385A, MDH2, KRT74,
SLC9A3P2, HOXC13, QSOX2, ZBTB34, PSPH, PKM, CLSTN1, NONO, CRYBB2, SRP9P1, ESCO2, SSTR5, ESPNL, HOXC10, RACGAP1, HOXD12, PGM5P2, INHA, ILDR1, GNAS, SLC25A5P5, NCAPD2, LHX3, IQCJ-SCHIP1, TMEM151B,
DDB2, ALX4, MTX1LP, ENO1, CDT1, MAPRE1, RP11-989E6.13, RP4-641G12.4, PSMG1, TRIP13, UHRF1, VAX2, MT-CO1, ZWINT, PTBP1, CENPK, BST2, RPL9P29, AC018641.7, ACTL8, FSCN1, RP11-761N21.2, EN1, PRIM1, POLD2P1,
POTEF, MZT2A, ADAMTS18, EIF5B, HSPD1, ZSWIM3, VOPP1, RP11-161H23.8, YBX1, RPS20P22, MARVELD1, FAM201B, RTN4R, GART, CHCHD2P2, PDIA3, LMNB2, HOXC9, CCT6A, HNRNPA2B1, HNRNPA1P8, HNRNPA1P28, PNN, ZNF322, CS,
RBM17P3, RPL26, SPANXA1, SPANXA2, DEFB126, CCT5, ANLN, TRAV39, SSU72L5, CXXC1P1, FOXM1, DUSP5P1, PFN1, CSE1L, YWHAZP2, KNTC1, POLR2C, NRBF2P4, CHSY1, EIF5A, AL021546.6, CCT3, GAPDHP65, CPA5, PHF19,
CCT5P2, HNRNPM, PPIAL4C, GJA3, SAAL1, CYB5B, KRT18P28, GAPDHP69, NUP210, ALG1L6P, RBMXP2, ST13P12, AC078899.1, RP11-365D9.1, NECAB2, CHD1L, RP11-5P18.10, ZNF449, GOLGA8K, SLC20A1, NCAPD3, ZDHHC6, RP11-216L13.21, RP11-603B24.2, MATN3,
LMNB1, PRPF6, HTR6, PLK1, RPSAP76, RP11-44F21.4, C11orf24, EGFR, SH2D2A, RP11-540B6.2, HNRNPAB, UTP4, TEX19, PAX7, ULBP3, ZNF280A, STIP1, PCMTD1P2, ALG8, LRGUK, RPS4XP3, KNOP1, KDM1A, POTEKP, NUCLEOLIN
